Organism: Escherichia coli K-12
Source: Gene Ontology annotations
Aspect: molecular function
Evidence codes: IBA biological aspect of ancestor; IDA direct assay; IEA electronic annotation; IMP mutant phenotype

Genes annotated directly (20):
- rne (ribonuclease E): enables, IDA PMID:12417756; IEA
- yhaV (ribosome-dependent mRNA interferase toxin YhaV): enables, IDA PMID:28573789
- ybeY (endoribonuclease YbeY): enables, IBA; IEA
- higB (ribosome-dependent mRNA interferase toxin HigB): enables, IDA PMID:19943910
- yicC (putative RNase adaptor protein YicC): enables, IEA
- symE (nucleoid-associated protein SymE): enables, IEA
- ghoS (antitoxin of the GhoTS toxin-antitoxin system): enables, IDA PMID:22941047; IEA
- chpB (endoribonuclease toxin ChpB): enables, IDA PMID:12972253; IBA
- yoeB (ribosome-dependent mRNA interferase toxin YoeB): enables, IDA PMID:16109374
- ydiZ (putative endoribonuclease YdiZ): enables, IEA
- yafO (ribosome-dependent mRNA interferase toxin YafO): enables, IDA PMID:19943910
- casE: enables, IDA PMID:18703739
- smrB (ribosome rescue factor SmrB): enables, IDA PMID:35264790; IEA
- mazF (endoribonuclease toxin MazF): enables, IDA PMID:12972253; IBA
- rnlA (RNase LS, toxin of the RnlAB toxin-antitoxin system): enables, IDA PMID:17895580; IEA
- yafQ (ribosome-dependent mRNA interferase toxin YafQ): enables, IDA PMID:19210620; IBA
- rng (RNase G): enables, IDA PMID:10722715
- mqsR (mRNA interferase toxin MqsR): enables, IDA PMID:19690171
- relE (mRNA interferase toxin RelE): enables, IDA PMID:12526800; IDA PMID:21324908
- hicA (mRNA interferase toxin HicA): enables, IMP PMID:19060138

Further genes annotated to more specific terms (7):
rnhB rbn rnhA rna nfi rnpA rnc

GO term: RNA endonuclease activity
Catalysis of the cleavage of ester linkages within ribonucleic acid by creating internal breaks.
Identifier: GO:0004521
Synonyms: endoribonuclease activity
Parent terms: is a endonuclease activity; is a RNA nuclease activity
Child terms with annotated genes: Enterobacter ribonuclease activity (1); RNA endonuclease activity producing 5'-phosphomonoesters, hydrolytic mechanism (9); RNA endonuclease activity producing 3'-phosphomonoesters, hydrolytic mechanism (4); ribonuclease T2 activity (1)
